Organism: Nakaseomyces glabratus CBS 138
Source: Gene Ontology annotations
Aspect: molecular function
Evidence codes: IEA electronic annotation

Genes annotated directly (1):
- CAGL0I07601g: enables, IEA

GO term: 2-methoxy-6-polyprenyl-1,4-benzoquinol methyltransferase activity
Catalysis of the reaction: a 2-methoxy-6-all-trans-polyprenyl-1,4-benzoquinol + S-adenosyl-L-methionine = a 6-methoxy-3-methyl-2-all-trans-polyprenyl-1,4-benzoquinol + S-adenosyl-L-homocysteine + H+.
Identifier: GO:0008425
Synonyms: 2-polyprenyl-6-methoxy-1,4-benzoquinone methylase activity; 2-polyprenyl-6-methoxy-1,4-benzoquinone methyltransferase activity; coenzyme Q biosynthesis methyltransferase activity; coenzyme Q biosynthetic process methyltransferase activity
Parent terms: is a C-methyltransferase activity
